Organism: Homo sapiens
Source: Enrichr library ARCHS4 TFs Coexp
Set type: genes whose expression correlates most with the named gene across public RNA-seq samples
Resource: http://amp.pharm.mssm.edu/archs4

Genes (299):
ABAT, ABCA2, ABR, ACAP3, ADAM22, ADCY8, ADCYAP1R1, ADD1, ADGRA1, ADGRB1, ADGRB2, ADGRG1, ADORA1, AGAP2, AHCYL1, ANGPTL2, APBA2, APC2, APLP1, APOE, AQP4, ARHGEF25, ARHGEF4, ARNT2, ASIC4,
ASPNAT, ASTN1, ATN1, ATOH8, ATP1A2, ATP1B2, ATP6V0E2, B3GAT1, B4GALNT4, BAALC, BCAN, BCR, BRINP2, BRSK1, C14orf132, C1QL1, CA11, CACNG4, CACNG7, CADM2, CADM4, CARNS1, CASKIN1, CDC42EP4, CDH20,
CDK18, CDK2AP1, CEND1, CERS1, CHADL, CHST1, CIRBP, CLIP2, CLIP3, CLU, CMTM5, CNP, CNTN1, COL20A1, COLGALT2, CORO2B, CPLX1, CRTAC1, CRYAB, CSPG5, CTNND2, CTSF, DAAM2, DBNDD2, DCLK2,
DDR1, DENND5A, DGCR2, DIPK1C, DLG4, DLGAP1, DLL3, DNAJB2, DPP6, DSCAML1, DTNA, EBF4, EFHD1, EFS, ELFN2, ENHO, EPN2, ETNPPL, ETV1, EVI5L, FAIM2, FAM131B, FAM163B, FAM168A, FAM181B,
FAM219A, FAM222A, FEZ1, FGF1, FMNL2, FXYD6, FYN, GABBR1, GALNT13, GAREM2, GDF1, GDI1, GFAP, GLUD1, GLUL, GNAO1, GNG7, GPM6B, GPR162, GPR17, GPR37L1, GPRC5B, GRID1, GRIK3, GRIK4,
GRIN2C, HAPLN2, HCN2, HEY1, HIP1R, HIPK2, HTRA1, IL17D, INSYN1, ITM2C, ITPK1, JPH3, JPH4, KAT2A, KCND2, KCNIP3, KCNJ10, KCNJ9, KCNN3, KCNQ2, KIAA1755, KIF1A, KIF5A, KLF15, LCNL1,
LGI3, LHFPL3, LHFPL4, LHPP, LINGO1, LMTK1, LMTK3, LRIG1, LRP4, LRRC4B, LRRC8A, LYNX1, MAG, MAPK4, MAPK8IP1, MAPK8IP2, MAPT, MBP, MEGF11, METRN, MIR9-1HG, MLC1, MMD2, MOBP, MOG,
MT3, MTSS2, MTURN, NACC2, NCAM1, NCAN, NDRG2, NDRG4, NEU4, NFIX, NKAIN4, NLGN2, NLGN3, NPTXR, NRXN2, NSMF, NTRK2, NTSR2, NXPH3, OLFM2, OMG, PACS2, PAQR6, PCDHGB2, PCDHGB7,
PCDHGC3, PCDHGC4, PCSK1N, PDZD4, PHLPP1, PHYHIPL, PIK3R1, PLEKHB1, PLP1, PLXNB3, PMP2, PRR18, PSD, PSD2, PTGDS, PTPRA, QDPR, QKI, RAB31, RALGDS, RAP2A, RAPGEF4, RASL10A, RASSF2, RGMA,
RHBDL3, RND2, RNF112, RTKN, RTP5, RUNDC3A, S100B, SCAMP5, SCARA3, SCD5, SCG3, SDC3, SEPTIN4, SEPTIN5, SEPTIN8, SEZ6L, SFXN5, SHC2, SHC3, SHD, SHISA7, SLAIN1, SLC1A3, SLC22A17, SLC25A18,
SLC25A23, SLC4A4, SLC6A1, SLIT1, SMARCD3, SMIM45, SMOC1, SNN, SNORC, SOX8, SPARC, SPARCL1, SPTBN4, SRCIN1, STMN3, SYT11, TAFA5, THRA, TMEM100, TMEM132E, TMEM151A, TMEM179, TMEM235, TMEM278, TMEM59L,
TMEM94, TNK2, TNR, TOM1L2, TPPP, TRIL, TRIM47, TRIM67, TRIM9, TSC22D4, TSPAN7, TTBK1, TTYH2, TUBB4A, VIPR2, VXN, WASF3, WBP2, WSCD1, ZBTB47, ZCCHC24, ZDHHC22, ZNF488, ZNF853

Set: OLIG1 human tf ARCHS4 coexpression
